ITGB1 (Homo sapiens): relations recorded in curated interaction databases

ITGB1 interacts with ACAP1 (BioGRID) [PMID 16256741]; ACE (IntAct) [PMID 22523556]; ACE2 (IntAct/BioGRID) [PMID 22523556, 36584595]; ACTG1 (IntAct) [PMID 19562802]; ACTN1 (BioGRID) [PMID 2116421]; ACTN4 (HPRD) [PMID 2116421]; ADAM10 (IntAct) [PMID 26686862]; ADAM12 (HPRD) [PMID 10944520]; ADAM15 (HPRD) [PMID 9914169, 11882657]; ADAM17 (IntAct) [PMID 22413019, 30455686]; ADAM2 (HPRD) [PMID 9889149, 11882657]; ADAM9 (HPRD) [PMID 11882657]; AFDN (BioGRID) [PMID 34079125]; AGER (IntAct/BioGRID) [PMID 30021884]; ANGPT2 (BioGRID) [PMID 16424009, 25237190]; ANGPTL4 (IntAct) [PMID 21397862]; ANKS1B (IntAct) [PMID 12606711]; APP (IntAct/BioGRID) [PMID 32814053, 35831314]; ARF6 (BioGRID) [PMID 34079125, 35844135]; ARHGAP5 (HPRD) [PMID 8537347]; ARHGEF1 (IntAct) [PMID 19562802]; ARL1 (BioGRID) [PMID 35844135]; ARL13B (BioGRID) [PMID 35844135]; ARL14 (BioGRID) [PMID 35844135]; ARL15 (BioGRID) [PMID 35844135].
ITGB1 interacts with ARL4C (BioGRID) [PMID 35844135]; ARL5A (BioGRID) [PMID 35844135]; ARL5B (BioGRID) [PMID 35844135]; ARL6IP4 (BioGRID) [PMID 35831314]; ARL8A (BioGRID) [PMID 35844135]; ARL8B (BioGRID) [PMID 35844135]; ATF2 (IntAct/BioGRID) [PMID 22304920]; ATG9B (BioGRID) [PMID 34131310]; ATL3 (IntAct/BioGRID) [PMID 26496610]; ATP2A1 (BioGRID) [PMID 34079125]; AXL (BioGRID) [PMID 35022314]; B3GAT1 (BioGRID) [PMID 34079125]; BCAP31 (BioGRID) [PMID 34079125]; BNIP2 (BIND) [PMID 10551883]; BRWD1 (IntAct/BioGRID) [PMID 30021884]; BSG (HPRD) [PMID 9360995]; C11orf52 (BioGRID) [PMID 34079125]; CA9 (BioGRID) [PMID 28692057]; CACNA1C (IntAct) [PMID 19562802]; CALM1 (IntAct) [PMID 15156152]; CALR3 (BioGRID) [PMID 34079125]; CALU (BioGRID) [PMID 34079125]; CANX (IntAct/BioGRID/HPRD) [PMID 8163531, 9295027, 29568061, 35271311]; CASK (IntAct) [PMID 12606711]; CAV1 (BioGRID) [PMID 34079125].
ITGB1 interacts with CCDC8 (BioGRID) [PMID 24711643]; CCN3 (HPRD) [PMID 12695522]; CCNE2 (IntAct/BioGRID) [PMID 30021884]; CD151 (BioGRID/HPRD) [PMID 10811835, 11884516, 12175627, 14676841, 22495828, 33961781 and 1 more]; CD36 (BioGRID/HPRD) [PMID 11238109]; CD44 (BioGRID) [PMID 21701559]; CD46 (BioGRID/HPRD) [PMID 10741407]; CD47 (BIND/IntAct/BioGRID/HPRD) [PMID 9529384, 10397731, 15292185]; CD53 (HPRD) [PMID 8757325]; CD58 (IntAct/BioGRID) [PMID 30021884]; CD63 (IntAct/BioGRID/HPRD) [PMID 8630057, 8757325, 9360995, 12175627, 16917503, 24635319]; CD81 (IntAct/BioGRID/HPRD) [PMID 8630057, 9360995, 10229664, 12175627, 30024968, 32900848]; CD82 (HPRD) [PMID 8757325]; CD9 (BIND/IntAct/BioGRID/HPRD) [PMID 8630057, 8838570, 9295027, 9812906, 9813091, 10459022 and 5 more]; CD93 (BioGRID) [PMID 29763414]; CDC42 (BioGRID) [PMID 31871319]; CDC73 (BioGRID) [PMID 27462432]; CDH1 (BioGRID) [PMID 25468996]; CDH13 (IntAct) [PMID 33972691]; CDS1 (IntAct/BioGRID) [PMID 28514442]; CFTR (IntAct/BioGRID) [PMID 26618866, 36012204]; CHAD (HPRD) [PMID 9281592]; CHMP4C (BioGRID) [PMID 31586073]; CKAP4 (BioGRID) [PMID 34079125]; CLDN11 (HPRD) [PMID 11309411].
ITGB1 interacts with CLDN4 (BioGRID) [PMID 36237976]; CLEC4D (BioGRID) [PMID 34709727]; CLEC4E (BioGRID) [PMID 34709727]; COL18A1 (BioGRID) [PMID 19542224]; COL1A1 (BioGRID) [PMID 2156854]; COL6A3 (HPRD) [PMID 8387021]; COX8A (BioGRID) [PMID 34079125]; CRKL (IntAct/DIP/HPRD) [PMID 19168626]; CSF2RB (IntAct) [PMID 20802515]; CSNK1A1 (BioGRID) [PMID 27684187]; CTBP1 (IntAct) [PMID 31041561]; CTSL (BioGRID) [PMID 34709727]; CUL3 (BioGRID) [PMID 35563538]; CX3CL1 (IntAct) [PMID 24789099]; CXADR (BioGRID) [PMID 34079125]; CYLD (BioGRID) [PMID 31067453]; DAG1 (BioGRID) [PMID 18341635]; DERL1 (BioGRID) [PMID 34079125]; DIRAS3 (BioGRID) [PMID 34079125]; DNAH8 (IntAct/BioGRID) [PMID 30021884]; DNAJC1 (BioGRID) [PMID 33957083]; DNAJC25 (BioGRID) [PMID 33957083]; DNAJC5 (BioGRID) [PMID 33957083]; DOK1 (BioGRID/HPRD) [PMID 12606711, 19843520]; DPP4 (BioGRID) [PMID 34709727].
ITGB1 interacts with DSTN (BioGRID) [PMID 22939629]; E2F3 (IntAct) [PMID 22157815]; EBAG9 (BioGRID) [PMID 34079125]; ECSIT (IntAct/BioGRID) [PMID 24344204]; EGFR (BioGRID) [PMID 23595626, 31641961]; EIF2AK4 (IntAct/BioGRID) [PMID 30021884]; EIF5A (IntAct) [PMID 19562802]; ELAVL1 (BioGRID) [PMID 19322201]; ELOVL5 (BioGRID) [PMID 34079125]; EMC1 (BioGRID) [PMID 27342126]; EMC2 (BioGRID) [PMID 27342126]; EMD (BioGRID) [PMID 34079125]; EMILIN1 (IntAct/HPRD) [PMID 12456677]; ENG (IntAct) [PMID 22940691]; ENO1 (IntAct/BioGRID) [PMID 23414517]; EPHA2 (BioGRID) [PMID 23874206]; EPS8 (IntAct/HPRD) [PMID 12606711]; ERBB2 (BioGRID) [PMID 12600989]; ERGIC1 (BioGRID) [PMID 34079125]; ERGIC2 (BioGRID) [PMID 34079125]; EZH2 (BioGRID) [PMID 36517590]; EZR (BioGRID) [PMID 34079125]; FABP3 (IntAct) [PMID 20802519]; FBLN1 (HPRD) [PMID 2527614]; FBXO2 (BioGRID/HPRD) [PMID 12140560, 16275327, 17116465, 33961781].
ITGB1 interacts with FBXO34 (IntAct/BioGRID) [PMID 30021884]; FBXO6 (IntAct/BioGRID) [PMID 22268729, 30833792, 32409323]; FERMT1 (BioGRID) [PMID 25086068]; FERMT2 (BioGRID) [PMID 25086068]; FERMT3 (BioGRID) [PMID 25086068]; FHL2 (IntAct/BioGRID/HPRD) [PMID 10906324]; FLNA (IntAct/BioGRID/HPRD) [PMID 9722563, 10604475, 11807098, 15225631, 17690686, 18177638]; FLNB (BioGRID/HPRD) [PMID 11807098]; FLT4 (BioGRID/HPRD) [PMID 11553610]; FN1 (IntAct/BioGRID/HPRD) [PMID 7681433, 11010812, 11149921, 16055535, 19738201, 21985969 and 5 more]; FRS3 (BIND) [PMID 10629055]; G3BP1 (BioGRID) [PMID 26777405]; GGA2 (BioGRID) [PMID 31076515]; GGA3 (BioGRID) [PMID 26935970]; GJA1 (BioGRID) [PMID 34079125]; GJD3 (BioGRID) [PMID 34079125]; GPC1 (BioGRID) [PMID 27576135]; GSK3B (BioGRID) [PMID 30711629]; HADHB (BioGRID) [PMID 31536960]; HNRNPL (BioGRID) [PMID 28611215]; HRAS (IntAct/BioGRID) [PMID 30194290, 30442766, 30639242]; HSCB (IntAct/BioGRID) [PMID 28380382]; HSD17B11 (BioGRID) [PMID 34079125]; HSD3B7 (BioGRID) [PMID 34079125]; HSPA1A (BioGRID) [PMID 32687490].
ITGB1 interacts with HSPA1B (BioGRID) [PMID 32687490]; HSPA5 (BioGRID) [PMID 33957083]; HSPA7 (BioGRID) [PMID 32687490]; HSPD1 (BioGRID/HPRD) [PMID 11888933, 22939629]; HSPG2 (HPRD) [PMID 9431988]; HTRA1 (IntAct) [PMID 19562802]; ICAM4 (HPRD) [PMID 11435317]; IGF1R (BIND/IntAct/BioGRID/HPRD) [PMID 11884618, 14522909, 15289498, 35384245]; IGFBP2 (HPRD) [PMID 15171717]; ILK (BIND/BioGRID/HPRD) [PMID 8538749, 18339839, 26172215]; INSR (IntAct/BioGRID) [PMID 35384245]; ITGA1 (BIND/DIP/BioGRID/HPRD) [PMID 3546305, 7681433, 8387021, 8428973, 8846021, 10684262 and 1 more]; ITGA10 (BioGRID/HPRD) [PMID 9685391]; ITGA11 (BIND/HPRD) [PMID 10464311, 10486209]; ITGA2 (BIND/IntAct/DIP/BioGRID/HPRD) [PMID 1690718, 3546305, 8387021, 8846021, 9281592, 9529384 and 3 more]; ITGA3 (BIND/IntAct/BioGRID/HPRD) [PMID 3546305, 9360995, 10684262, 10694273, 10811835, 11358957 and 6 more]; ITGA4 (BIND/IntAct/HPRD) [PMID 1542691, 3546305, 8757325, 9117345, 9889149, 10229664 and 9 more]; ITGA5 (BIND/IntAct/DIP/BioGRID/HPRD) [PMID 3546305, 7504269, 7681433, 9914169, 10684262, 11149921 and 15 more]; ITGA6 (BIND/IntAct/BioGRID/HPRD) [PMID 2649503, 8838570, 9360995, 9425259, 9660880, 11884516 and 2 more]; ITGA7 (BioGRID/HPRD) [PMID 10459022, 11278916, 11884516, 12941630]; ITGA8 (BIND/BioGRID) [PMID 7559467, 7768999, 33961781]; ITGA9 (BIND/IntAct/BioGRID/HPRD) [PMID 8245132, 8798654, 9565552, 10209034, 10593924, 10944520 and 5 more]; ITGAV (BIND/IntAct/DIP/BioGRID/HPRD) [PMID 1690718, 2138612, 12695522, 16424009, 22178926, 25792870 and 1 more]; ITGB1BP1 (IntAct/BioGRID/HPRD) [PMID 9281591, 11741908, 11919189, 28049720]; ITGB1BP2 (HPRD) [PMID 10506186].
ITGB1 interacts with ITGB3 (IntAct/BioGRID/HPRD) [PMID 8831898, 21134644, 24789099, 25792870]; ITGB4 (BioGRID) [PMID 35831314]; ITGB5 (HPRD) [PMID 11934885]; JAM2 (HPRD) [PMID 12070135]; KCNK3 (IntAct) [PMID 36012204]; KDR (IntAct/BioGRID) [PMID 12114318, 18931684]; KMT2A (IntAct/BioGRID) [PMID 30021884]; KRAS (IntAct/BioGRID) [PMID 30194290, 30442766, 30639242, 34079125]; LAMA1 (BioGRID/HPRD) [PMID 9688542]; LAMA4 (HPRD) [PMID 12445830]; LAMP1 (IntAct/BioGRID) [PMID 29568061, 34079125]; LAMP2 (BioGRID) [PMID 34079125]; LAMP3 (BioGRID) [PMID 34079125]; LAMTOR1 (BioGRID) [PMID 34079125]; LAMTOR5 (IntAct/BioGRID) [PMID 23414517]; LGALS1 (BioGRID/HPRD) [PMID 14550305, 33961781]; LGALS3 (BioGRID) [PMID 24755837, 888800000759]; LGALS3BP (BioGRID/HPRD) [PMID 9501082, 24362527]; LGALS8 (IntAct/BioGRID/HPRD) [PMID 10852818, 26186194, 28514442, 33961781]; LGALS9 (IntAct/BioGRID) [PMID 26186194, 28514442, 31995728]; LMAN1 (BioGRID) [PMID 34079125]; LMNA (IntAct/BioGRID) [PMID 29568061, 34079125]; LMNB1 (BioGRID) [PMID 34079125]; LNPK (BioGRID) [PMID 34079125]; LRRC59 (BioGRID) [PMID 34079125].
ITGB1 interacts with LYN (IntAct/BioGRID) [PMID 14593208, 20159608, 34079125]; MAP4K4 (BioGRID/HPRD) [PMID 11967148]; MAPK8IP2 (IntAct) [PMID 32814053]; MAPT (IntAct) [PMID 35063084]; MARCKS (BioGRID) [PMID 34079125]; MEF2A (BioGRID) [PMID 25609649]; MET (BioGRID) [PMID 28973887]; MMP2 (BioGRID) [PMID 22349830]; MMP9 (IntAct) [PMID 12724312]; MNT (IntAct/BioGRID) [PMID 30021884]; MYO10 (BIND) [PMID 15156152]; NCAM1 (BioGRID) [PMID 21719291]; NCK2 (BIND) [PMID 15117958]; NCKIPSD (HPRD) [PMID 14559906]; NCOR1 (BIND) [PMID 11927607]; NF2 (HPRD) [PMID 12118253]; NGF (BioGRID) [PMID 18230652]; NID1 (HPRD) [PMID 8831898]; NME1 (BioGRID/HPRD) [PMID 11919189]; NMRK2 (HPRD) [PMID 10613898, 12941630]; NPC1 (BioGRID) [PMID 33144569]; NPM1 (IntAct/BioGRID) [PMID 30021884]; NPM2 (HPRD) [PMID 7768999, 11668187]; NRAS (IntAct/BioGRID) [PMID 30194290, 30442766, 30639242]; NTRK1 (BioGRID) [PMID 25921289].
ITGB1 interacts with NUP155 (BioGRID) [PMID 34079125]; OCLN (BioGRID) [PMID 34079125]; OTULINL (BioGRID) [PMID 31056421]; P2RY6 (IntAct/BioGRID) [PMID 30833792]; PANX1 (BioGRID) [PMID 34079125]; PDHB (IntAct/BioGRID) [PMID 21988832]; PDIA3 (IntAct/BioGRID) [PMID 17170699]; PDIA4 (BioGRID) [PMID 34079125]; PECAM1 (HPRD) [PMID 11149921]; PHLPP1 (IntAct/BioGRID) [PMID 30021884]; PI4KA (HPRD) [PMID 9360995]; PICALM (BioGRID) [PMID 26344197]; PICK1 (BioGRID) [PMID 33961781]; PIH1D1 (BioGRID) [PMID 28515276]; PIK3R1 (IntAct/BioGRID) [PMID 15539082, 32814053]; PIK3R2 (BIND) [PMID 15117958]; PIP5K1C (BioGRID) [PMID 12782621]; PLAUR (HPRD) [PMID 10388537]; PLCG1 (BIND) [PMID 15117958]; PLD3 (BioGRID) [PMID 35007762]; PLD4 (BioGRID) [PMID 35007762]; PLD6 (BioGRID) [PMID 35007762]; PLPP3 (HPRD) [PMID 16099422]; PML (BioGRID) [PMID 34795231]; PPM1H (IntAct/BioGRID) [PMID 27880917].
ITGB1 interacts with PRKCA (BioGRID/HPRD) [PMID 12138200, 12435334]; PRKCE (HPRD) [PMID 11934885, 15949469]; PTK2 (BIND/BioGRID/HPRD) [PMID 8649427, 11927607, 19889638, 25792870, 26992741]; PTK2B (BioGRID) [PMID 15539082]; PTPN1 (IntAct/BioGRID) [PMID 21806020, 32877691]; PTPRO (IntAct/BioGRID) [PMID 28330616, 28675297]; PXMP2 (BioGRID) [PMID 34079125]; PXN (IntAct/BioGRID/HPRD) [PMID 10604475, 10804218, 12221126, 26992741]; RAB10 (BioGRID) [PMID 31076515]; RAB11A (BioGRID) [PMID 34079125, 37232246]; RAB13 (BioGRID) [PMID 31076515]; RAB21 (IntAct) [PMID 16754960]; RAB25 (BioGRID/HPRD) [PMID 17925226, 37232246]; RAB2A (BioGRID) [PMID 34079125]; RAB35 (BioGRID) [PMID 34079125]; RAB3B (BioGRID) [PMID 34079125]; RAB4A (BioGRID) [PMID 34079125, 37232246]; RAB5A (IntAct/BioGRID) [PMID 16754960, 34079125]; RAB5C (BioGRID) [PMID 34079125]; RAB7A (BioGRID) [PMID 34432599]; RAB8B (BioGRID) [PMID 12639940]; RAB9A (BioGRID) [PMID 34079125]; RABGAP1 (IntAct) [PMID 12606711]; RAC1 (BioGRID) [PMID 31871319]; RAC2 (BioGRID) [PMID 31871319].
ITGB1 interacts with RAC3 (BioGRID) [PMID 31871319]; RACK1 (BIND/BioGRID/HPRD) [PMID 9442085, 11884618, 12435334, 15611085]; RAD18 (BioGRID) [PMID 27377895]; RAF1 (BioGRID) [PMID 36244648]; RANBP9 (BioGRID) [PMID 14722085]; RARA (BioGRID) [PMID 30021884]; RDX (BioGRID) [PMID 34079125]; REEP5 (BioGRID) [PMID 34079125]; RFC5 (IntAct/BioGRID) [PMID 30021884]; RFFL (BioGRID) [PMID 30659120]; RHBDD1 (BioGRID) [PMID 31177093]; RHBDF2 (BioGRID) [PMID 31177093]; RHOA (BioGRID) [PMID 31871319]; RHOB (BioGRID) [PMID 31871319, 34079125]; RHOC (BioGRID) [PMID 31871319]; RHOD (BioGRID) [PMID 31871319]; RHOF (BioGRID) [PMID 31871319]; RHOG (BioGRID) [PMID 31871319]; RHOH (BioGRID) [PMID 31871319]; RHOJ (BioGRID) [PMID 31871319]; RHOQ (BioGRID) [PMID 31871319]; RHOU (BioGRID) [PMID 31871319]; RHOV (BioGRID) [PMID 31871319]; RIPK1 (BioGRID) [PMID 35831314]; RND1 (BioGRID) [PMID 31871319].
ITGB1 interacts with RND2 (BioGRID) [PMID 31871319]; RND3 (BioGRID) [PMID 31871319]; RNF4 (BioGRID) [PMID 29180619]; RNMT (BioGRID) [PMID 35831314]; RPA1 (BioGRID) [PMID 24332808]; RPA2 (BioGRID) [PMID 24332808]; RPA3 (BioGRID) [PMID 24332808]; RPN1 (BioGRID) [PMID 34079125]; RPN2 (BioGRID) [PMID 34079125]; RPS6KA1 (BIND) [PMID 15117958]; RPS6KA2 (BioGRID) [PMID 31678930]; RTN1 (BIND) [PMID 15117958]; RTN3 (BIND) [PMID 15117958]; RXRA (BioGRID) [PMID 35831314]; SAR1A (BioGRID) [PMID 35844135]; SAR1B (BioGRID) [PMID 35844135]; SCYL3 (IntAct/BioGRID) [PMID 30021884]; SEC23B (BioGRID) [PMID 31076515]; SEC61B (BioGRID) [PMID 32788342, 34079125]; SEC62 (BioGRID) [PMID 34079125]; SEC63 (BioGRID) [PMID 33957083]; SEL1L (BioGRID) [PMID 24324549]; SEPTIN6 (IntAct) [PMID 19562802]; SH3BP2 (BIND) [PMID 15117958]; SHARPIN (IntAct) [PMID 21947080].
ITGB1 interacts with SHC1 (BioGRID) [PMID 19889638]; SLA (BIND) [PMID 15117958]; SLC3A2 (BioGRID/HPRD) [PMID 11507094, 12181350]; SLC7A6 (HPRD) [PMID 11507094]; SLC9A5 (BioGRID) [PMID 16920332]; SMAD3 (BioGRID) [PMID 35831314]; SNAP25 (IntAct) [PMID 19562802]; SNX17 (BioGRID) [PMID 26935970]; SPP1 (BioGRID/HPRD) [PMID 7592829, 10593924]; SSR1 (BioGRID) [PMID 34079125]; ST7 (BioGRID) [PMID 29395067]; STIM1 (BioGRID) [PMID 34079125]; STX4 (BioGRID) [PMID 34079125]; STX6 (BioGRID) [PMID 34079125]; STX7 (BioGRID) [PMID 34079125]; SVBP (IntAct) [PMID 19562802]; SYNE3 (BioGRID) [PMID 34079125]; SYVN1 (BioGRID) [PMID 31056421]; TACC3 (IntAct) [PMID 19562802]; TAFA4 (IntAct/BioGRID) [PMID 28514442]; TCTN2 (IntAct/BioGRID) [PMID 26638075]; TCTN3 (IntAct/BioGRID) [PMID 26638075]; TEX101 (IntAct/BioGRID) [PMID 30097533]; TGFB1I1 (IntAct) [PMID 10604475]; TGM2 (BioGRID/HPRD) [PMID 10684262, 11278623, 19542224, 35831314].
ITGB1 interacts with TGOLN2 (IntAct/BioGRID/HPRD) [PMID 11208159, 29568061, 35696571]; THBS1 (BioGRID/HPRD) [PMID 11358957, 11980922, 14963009]; THBS2 (HPRD) [PMID 11980922]; THBS4 (IntAct) [PMID 32567740]; TIMP2 (BioGRID/HPRD) [PMID 12887919, 16326706]; TLN1 (IntAct/BioGRID/HPRD) [PMID 11279249, 14691141, 15738269, 19843520, 22939629, 34131310]; TMEM106B (BioGRID) [PMID 33545068]; TMEM17 (IntAct/BioGRID) [PMID 26638075]; TMEM216 (IntAct/BioGRID) [PMID 26638075]; TMPO (BioGRID) [PMID 34079125]; TMPRSS11B (BioGRID) [PMID 34709727]; TMPRSS2 (BioGRID) [PMID 34709727]; TMT1A (BioGRID) [PMID 34079125]; TNC (HPRD) [PMID 9565552, 11668187]; TNFSF13B (IntAct/BioGRID) [PMID 26186194, 28514442]; TNS2 (BIND/IntAct) [PMID 12606711, 15117958]; TOLLIP (BioGRID) [PMID 33545068]; TOM1 (IntAct) [PMID 32814053]; TRIM37 (BioGRID) [PMID 33194618]; TRIM67 (BioGRID) [PMID 36215168]; TSPAN11 (IntAct/BioGRID) [PMID 28514442]; TSPAN12 (IntAct) [PMID 19587294]; TSPAN15 (IntAct) [PMID 26686862]; TSPAN3 (HPRD) [PMID 11309411]; TSPAN4 (BioGRID/HPRD) [PMID 9360996].
ITGB1 interacts with TSPAN5 (IntAct) [PMID 26686862]; TSPAN7 (HPRD) [PMID 11387256]; TUBA1A (BioGRID) [PMID 18341635]; UNK (BioGRID) [PMID 25737280]; UPF2 (BioGRID) [PMID 15231747]; VAPA (BioGRID) [PMID 34079125]; VCAM1 (IntAct/BioGRID/HPRD) [PMID 9117345, 10209034, 12097820, 19738201, 22623428]; VCAN (HPRD) [PMID 11805102]; VCL (BioGRID) [PMID 22939629]; VCP (BioGRID) [PMID 15723043]; VEGFD (HPRD) [PMID 15590642]; VHL (BioGRID) [PMID 18523483]; VIRMA (BioGRID) [PMID 29507755]; YAP1 (BioGRID) [PMID 25796446]; YWHAB (IntAct/BioGRID/HPRD) [PMID 11313964]; ZDHHC5 (IntAct) [PMID 31402609]; ZFPL1 (BioGRID) [PMID 34079125]; ZRANB1 (BioGRID) [PMID 35944360].
ITGB1 is in a complex with ADAM12 (CORUM) [PMID 10944520]; ADAM15 (CORUM) [PMID 9914169, 11882657]; ADAM8 (CORUM) [PMID 16995821]; ADAM9 (CORUM) [PMID 11882657]; BSG (CORUM) [PMID 9360995]; CCN1 (CORUM) [PMID 12826661]; CCN3 (CORUM) [PMID 12902636]; CD151 (CORUM) [PMID 10811835, 11884516]; CD47 (CORUM) [PMID 10397731, 15292185]; CD53 (CORUM) [PMID 8757325]; CD63 (CORUM) [PMID 8757325, 9360995]; CD81 (CORUM) [PMID 10229664]; CD9 (CORUM) [PMID 10459022]; CHAD (CORUM) [PMID 9281592]; COL18A1 (CORUM) [PMID 12682293]; COL1A1 (CORUM) [PMID 10464311]; COL6A3 (CORUM) [PMID 8387021]; CSPG4 (CORUM) [PMID 15181153]; EMILIN1 (CORUM) [PMID 12456677]; FN1 (CORUM) [PMID 10684262, 12902636]; ITGA1 (IntAct/CORUM) [PMID 8387021, 12297042, 14681455, 15592458, 19693543]; ITGA10 (IntAct/CORUM) [PMID 9685391, 12297042, 14681455, 19693543]; ITGA11 (IntAct/CORUM) [PMID 10464311, 12297042, 14681455, 19693543]; ITGA2 (IntAct/CORUM) [PMID 3546305, 8387021, 9281592, 10397731, 12297042, 14681455 and 1 more]; ITGA3 (IntAct/CORUM) [PMID 3546305, 9360995, 10811835, 11358957, 12297042, 14681455 and 2 more].
ITGB1 is in a complex with ITGA4 (IntAct/CORUM) [PMID 3546305, 8757325, 10229664, 10623819, 11980922, 12070135 and 5 more]; ITGA5 (IntAct/CORUM) [PMID 3546305, 9914169, 10684262, 12297042, 12682293, 12902636 and 3 more]; ITGA6 (IntAct/CORUM) [PMID 2649503, 11884516, 12297042, 12826661, 14681455, 19693543]; ITGA7 (IntAct/CORUM) [PMID 10459022, 11884516, 12297042, 12941630, 14681455, 19693543]; ITGA8 (IntAct/CORUM) [PMID 7559467, 12297042, 14681455, 19693543]; ITGA9 (IntAct/CORUM) [PMID 8798654, 9565552, 10209034, 10944520, 11882657, 12297042 and 5 more]; ITGAV (IntAct/CORUM) [PMID 2138612, 7532190, 12297042, 14681455, 19693543]; JAM2 (CORUM) [PMID 12070135]; LGALS3 (CORUM) [PMID 15181153]; NMRK2 (CORUM) [PMID 12941630]; NRP1 (CORUM) [PMID 17726369]; PKD1 (CORUM) [PMID 16111639]; PTPN2 (CORUM) [PMID 15592458]; RACK1 (CORUM) [PMID 9442085]; RAP1A (CORUM) [PMID 16111639]; SLC3A2 (CORUM) [PMID 11507094]; SLC7A8 (CORUM) [PMID 11507094]; SPP1 (CORUM) [PMID 7532190, 16005200]; TGM2 (CORUM) [PMID 10684262]; THBS1 (CORUM) [PMID 11358957, 11980922]; THBS2 (CORUM) [PMID 11980922]; TNC (CORUM) [PMID 9565552]; VCAM1 (CORUM) [PMID 10209034, 10623819]; VEGFA (CORUM) [PMID 15590642]; VEGFC (CORUM) [PMID 15590642].
ITGB1 is in a complex with VEGFD (CORUM) [PMID 15590642].